# GO0001671 atpase activator activity

Organism: Homo sapiens
Source: miEAA, miRWalk GO mature

microRNAs (18):
- hsa-let-7b-5p
- hsa-miR-1-3p
- hsa-miR-106b-5p
- hsa-miR-124-3p
- hsa-miR-155-5p
- hsa-miR-16-5p
- hsa-miR-192-5p
- hsa-miR-193b-3p
- hsa-miR-196a-5p
- hsa-miR-21-5p
- hsa-miR-214-3p
- hsa-miR-215-5p
- hsa-miR-222-3p
- hsa-miR-26b-5p
- hsa-miR-34a-5p
- hsa-miR-503-5p
- hsa-miR-615-3p
- hsa-miR-99b-5p
